microRNA set: RPTOR
Species: Homo sapiens
Database: miEAA, miRTarBase mature

microRNAs (3):
hsa-miR-155-5p hsa-miR-27a-3p hsa-miR-27b-3p
